signaling receptor activity
Candida tropicalis MYA-3404, Gene Ontology annotations

Receiving a signal and transmitting it in the cell to initiate a change in cell activity. A signal is a physical entity or change in state that is used to transfer information in order to trigger a response.

Identifier: GO:0038023
Synonyms: receptor activity involved in signal transduction; signalling receptor activity
Parent terms: is a molecular transducer activity
Child terms with annotated genes: peptide receptor activity (2); transmembrane signaling receptor activity (3)
Aspect: molecular function
Evidence codes: IEA electronic annotation

Genes annotated directly (1):
- HGT4 (glucose sensor): enables, IEA

Further genes annotated to more specific terms (3):
- GPR1 (Gpr1p)
- STE2 (alpha-factor pheromone receptor)
- STE3 (Ste3p)
